basal cortex (GO:0045180)
Homo sapiens, miEAA, GO Annotations indirect mature

microRNAs (81):
hsa-miR-1-3p, hsa-miR-106b-5p, hsa-miR-1205, hsa-miR-122b-3p, hsa-miR-1283, hsa-miR-1321, hsa-miR-148a-3p, hsa-miR-148b-3p, hsa-miR-152-3p, hsa-miR-16-5p, hsa-miR-17-5p, hsa-miR-18a-3p, hsa-miR-1909-3p, hsa-miR-202-5p, hsa-miR-21-3p, hsa-miR-21-5p, hsa-miR-210-3p, hsa-miR-26b-5p, hsa-miR-298, hsa-miR-29c-3p, hsa-miR-3065-3p, hsa-miR-3119, hsa-miR-3613-3p, hsa-miR-3620-3p, hsa-miR-376a-5p,
hsa-miR-382-3p, hsa-miR-383-3p, hsa-miR-3960, hsa-miR-4270, hsa-miR-432-5p, hsa-miR-4320, hsa-miR-4441, hsa-miR-4456, hsa-miR-4467, hsa-miR-452-5p, hsa-miR-4654, hsa-miR-4676-3p, hsa-miR-4693-5p, hsa-miR-4708-3p, hsa-miR-4709-3p, hsa-miR-4739, hsa-miR-4756-5p, hsa-miR-4766-3p, hsa-miR-4769-5p, hsa-miR-490-3p, hsa-miR-5003-5p, hsa-miR-504-5p, hsa-miR-5089-5p, hsa-miR-541-3p, hsa-miR-548ac,
hsa-miR-548as-3p, hsa-miR-548bb-3p, hsa-miR-548d-3p, hsa-miR-548h-3p, hsa-miR-548p, hsa-miR-548z, hsa-miR-6132, hsa-miR-637, hsa-miR-6507-3p, hsa-miR-654-5p, hsa-miR-6722-3p, hsa-miR-6751-5p, hsa-miR-6752-5p, hsa-miR-6754-5p, hsa-miR-6769a-5p, hsa-miR-6769b-5p, hsa-miR-6803-5p, hsa-miR-6809-5p, hsa-miR-6835-5p, hsa-miR-6836-5p, hsa-miR-6838-3p, hsa-miR-6842-5p, hsa-miR-6852-5p, hsa-miR-6871-3p, hsa-miR-7110-5p,
hsa-miR-7851-3p, hsa-miR-8072, hsa-miR-8485, hsa-miR-892c-3p, hsa-miR-92a-2-5p, hsa-miR-93-5p
